Phenotype: Chaddock reflex
Species: Homo sapiens
Database: Human Phenotype Ontology gene annotations
Description: A diagnostic reflex elicited by stimulation of the skin over the surface of the lateral malleolus of the foot. The Chaddock refelx is present if there is extension of one or more or all of the toes with or without fanning of them when the external inframalleolar skin is stimulated. The Chaddock sign, similar to the Babinski sign, is taken to be an indication of disease of the spinocortical (pyramidal) tract.
Identifier: HP:0010875
Parent terms: is a Abnormal pyramidal sign

Genes with this phenotype in their diseases (2):
- BSCL2 (BSCL2 lipid droplet biogenesis associated, seipin): neuronopathy, distal hereditary motor, type 5C (OMIM:619112, 3/3)
- LRP12 (LDL receptor related protein 12): amyotrophic lateral sclerosis type 28 (OMIM:620452, 1/10)
